# juxtaglomerular apparatus development

Organism: Homo sapiens
Source: Gene Ontology annotations
Aspect: biological process
Evidence codes: IEA electronic annotation

The process whose specific outcome is the progression of the juxtaglomerular apparatus over time, from its formation to the mature structure. The juxtaglomerular apparatus is an anatomical structure that lies adjacent to the glomerulus and regulates kidney function.

Genes annotated directly (2):
- REN (renin): involved in, IEA
- ACTA2 (actin alpha 2, smooth muscle): involved in, IEA

Further genes annotated to more specific terms (1):
POU3F3

Identifier: GO:0072051
Parent terms: is a animal gross anatomical part developmental process; part of kidney development
Child terms with annotated genes: macula densa development (1); metanephric juxtaglomerular apparatus development (1)
